Gene list: PMC9010035-Table2.XLSX-down Sample 1Vs Sample 0-Unnamed 1
Species: Homo sapiens
Database: Enrichr library Rummagene signatures
Study: PMC9010035
Set type: gene sets mined from supplementary tables of open-access papers
Resource: https://rummagene.com/

Labelled down (1037):
A4GALT, AARS2, ABCA2, ABHD11, ABLIM3, ACADS, ACAN, ACAP3, ACER3, ACOT1, ACOT2, ACOT7, ACTC1, ACTL10, ACVR1B, ACVRL1, ADAMTS14, ADAMTSL1, ADCK2, ADCY3, ADCY9, ADD2, ADRA2A, ADRA2C, AFAP1,
AGPAT1, AGPAT3, AHNAK, AHNAK2, AKAP12, AKR7A2, AKR7A3, AKR7L, ALAD, ALDH16A1, ALDH3B1, ALG10, ALG10B, AMPH, ANAPC11, ANKRD13A, ANKRD29, ANKRD35, ANKRD40, ANKS6, ANO3, ANO8, AP2B1, APBA2, APCDD1,
APEH, APEX2, APLP1, AQP1, ARHGAP1, ARHGAP33, ARHGDIB, ARL6IP1, ARMCX4, ARNT2, ARPC1B, ARPIN, AS3MT, ASXL2, ATAD3A, ATAD3B, ATAD3C, ATG16L1, ATL1, ATOH8, ATP2B4, ATP8B2, ATP9A, AURKA, AVPI1,
B2M, B3GALT4, B3GAT3, B3GNT8, B4GALT6, BACE1, BAHCC1, BCL2L2, BCL7B, BEX1, BEX2, BIN3, BIRC5, BLVRA, BLVRB, BOLA1, BOLA3, BPNT2, BRD3OS, BRI3BP, BTBD2, BTBD6, C1QTNF2, CABLES1, CABLES2,
CACNB3, CALHM2, CAMK1, CAMK2N1, CAMKK2, CAPN1, CAPN5, CARM1, CAVIN2, CAVIN3, CBR3, CBX6, CBX7, CCDC106, CCDC25, CCDC85B, CCDC92, CCL26, CCND1, CCPG1, CD109, CD151, CD2BP2, CD44, CD68,
CD9, CDC42EP3, CDC45, CDC50A, CDC50B, CDCA8, CDH18, CDH24, CDH4, CDH6, CDIPT, CDK14, CDKL1, CDKN2C, CDKN2D, CDR2L, CDT1, CEACAM21, CEMIP, CEND1, CEP131, CEP170B, CEP19, CHAF1B, CHMP1A,
CHPF, CHRAC1, CHST14, CIB1, CISD3, CIZ1, CKB, CLEC3B, CLIC3, CLIP2, CLSPN, CMBL, CMC4, CMTM3, CNEP1R1, CNOT12, COA4, COL13A1, COL5A3, COL6A6, COMMD7, COMP, COPRS, COPZ2, CORO2B,
COX7A1, COX7A2L, CPLANE2, CPNE3, CPSF7, CRABP2, CRAT, CRCP, CRISPLD2, CRLF1, CRYL1, CSF1, CSPG4, CSRP1, CTSF, CXCL12, CYGB, CYLD, CYP27A1, DAAM2, DAG1, DALRD3, DBI, DBNDD2, DCAF11,
DCAKD, DCK, DCLK1, DCLRE1B, DCXR, DDA1, DDIAS, DEGS1, DGKQ, DHCR24, DHRS3, DHRS4, DHRS4L1, DHRS4L2, DIABLO, DIRAS1, DKK1, DLX2, DLX3, DOCK5, DOK1, DOK5, DOP1B, DPCD, DPF1,
DPYSL2, DPYSL3, DSEL, DTYMK, DUSP10, DVL1, DVL1P1, DYNC2I2, E2F1, E2F2, EBF3, ECE1, EEF2K, EEPD1, EFHD2, EFNB2, EFR3B, EFS, EHBP1L1, EHD2, EHD4, EHHADH, ELFN1, ELOA, ELOVL1,
EMILIN2, EML1, ENDOD1, ENDOG, EPDR1, EPHB2, EPS8, EPS8L2, ERBB2, EREG, ERGIC1, ERLIN1, ETHE1, ETS2, EXOC6B, EXOSC2, EYA2, EZR, F10, FAAP24, FABP3, FAM107B, FAM110A, FAM120A, FAM149A,
FAM20C, FAM219B, FAM3A, FAM47E, FAM47E-STBD1, FAM50B, FANCI, FARP2, FBF1, FBLN2, FBLN7, FBXL18, FBXO27, FBXW4, FCRLA, FCRLB, FEN1, FERMT1, FES, FGL2, FHL1, FHOD3, FITM2, FLOT1, FOLR2,
FOLR3, FOXC2, FOXF1, FOXF2, FOXJ2, FOXL1, FOXQ1, FRAS1, FST, FYCO1, FYN, FZD1, FZD8, G6PC3, GABARAP, GABARAPL1, GABARAPL3, GABBR2, GAL, GALE, GALK1, GALNT12, GALNT4, GALNT6, GAMT,
GAS2L1, GATA2, GATD1, GEM, GHDC, GINS2, GINS4, GJC1, GLCE, GLE1, GLIS2, GLUL, GM2A, GNA11, GPC1, GPC4, GPD2, GPER1, GPR161, GPR68, GPRC5B, GPRIN1, GPSM1, GREM2, GSTT2,
GSTT2B, GYS1, H1-1, H1-2, H1-3, H1-5, H2AC12, H2AC25, H2AC4, H2AC7, H2AC8, H2BC11, H2BC13, H2BC5, H3C13, H3C14, H3C15, H3C2, H4C1, H4C11, H4C12, H4C13, H4C14, H4C15, H4C16,
H4C2, H4C3, H4C4, H4C5, H4C6, H4C8, H4C9, H6PD, HABP4, HAND2, HASPIN, HAUS2, HBA1, HBA2, HBB, HBD, HCFC1R1, HDAC11, HDDC3, HECW2, HEPH, HEXIM2, HGF, HIP1, HIRIP3,
HIVEP3, HMGB3, HMGN2, HNRNPA1, HNRNPA1L2, HNRNPA1L3, HNRNPAB, HNRNPF, HOXA13, HPS6, HS3ST2, HS6ST1, HSPB7, HTR1F, ICMT, ID1, ID2, ID3, ID4, IFFO1, IFT54, IGFBP3, IGFBP6, IL1R1, IL22RA1,
INF2, INPP5E, IQGAP3, IRAK1, IRF4, IRS2, IRX1, IRX2, IRX3, ISLR, ISY1, ISY1-RAB43, ITGA2, ITGB3, ITPK1, JADE2, JCAD, JOSD2, KBTBD11, KCNC4, KCNN4, KCNQ5, KCNS2, KCNS3, KCTD10,
KCTD17, KCTD18, KIAA1217, KIAA1549L, KIF3B, KIF3C, KIF4A, KIF4B, KIF7, KIFC1, KLF13, KPNA4, KRT19, KRTAP1-1, KRTAP1-3, KRTAP1-4, KRTAP1-5, LAMA3, LAMTOR5, LARS2, LBH, LENG9, LIMCH1, LIMK1, LITAF,
LLGL1, LMF2, LMLN, LMNA, LMNB2, LMOD1, LOXL1, LPAR1, LRFN4, LRP10, LRP3, LRP8, LRPAP1, LRRC20, LRRC34, LRRC4, LRRC45, LRRCC1, LRRFIP1, LRRK1, LSM2, LXN, LY6K, LYNX1, LYNX1-SLURP2,
LYPD6, LZTR1, LZTS1, MACIR, MAD2L2, MAFB, MAFF, MAGEE1, MALL, MAMLD1, MAMSTR, MAN2B2, MANSC1, MAP1A, MAP1S, MAP3K5, MAP3K6, MAP7D1, MAPK11, MAPKAPK2, MAPKBP1, MARCHF2, MASP1, MCHR1, MCM2,
MCM3, MCM4, MCM5, MCM6, MCM8, MDFIC, MEA1, MED22, MEGF6, METRN, METRNL, METTL26, METTL27, MEX3D, MFAP5, MGLL, MICAL1, MICOS10-NBL1, MIEF2, MINDY2, MKI67, MKX, MLX, MMP14, MND1,
MPG, MRAP2, MRGPRF, MRPL19, MRPL38, MRPS2, MRPS27, MRPS34, MRTFB, MSANTD3-TMEFF1, MSRB3, MSX1, MTMR12, MTMR4, MTSS2, MUL1, MYADM, MYL9, MYLK, MYO10, MYO18A, MYO1C, MYRIP, NAB2, NACAD,
NAGA, NAV2, NAXE, NBL1, NCALD, NCAPH2, NCBP2, NCBP2L, NCK2, NCOA4, NCS1, NDNF, NDOR1, NELFB, NES, NEURL1B, NF2, NFASC, NGEF, NGFR, NHSL3, NIN, NIPAL3, NIPSNAP1, NKX3-1,
NMB, NOG, NOPCHAP1, NOTCH2, NOTCH3, NPAS1, NPC1, NPTX1, NR2C2AP, NR2F2, NR3C1, NRIP3, NRROS, NSMCE3, NT5C, NT5C3B, NT5DC3, NT5M, NTAN1, NTNG1, NUBP1, NUDT1, NUDT18, NUDT22, NUDT8,
NUP188, OAF, ODF2, OGDH, OGFOD3, OPHN1, OPLAH, OSBPL5, OSTF1, P3H4, PAGR1, PAK4, PALM2AKAP2, PAQR4, PARN, PARP16, PARP3, PAXX, PBX1, PCBD1, PCBP4, PCGF2, PCYT2, PDE4A, PDE7B,
PDLIM4, PDPK1, PDPK2P, PDXK, PDZRN3, PECR, PELI3, PGAM5, PGF, PHLPP1, PHRF1, PIGS, PIGX, PIMREG, PIP5K1C, PITX2, PKIG, PKMYT1, PLA2G4A, PLAU, PLCB3, PLCD1, PLCL2, PLEC, PLEKHA4,
PLPPR4, PLXNA2, PLXNA3, PMP22, PMVK, POC1B-GALNT4, PODN, PODXL, POFUT1, POLA2, POLD2, POLE, POLR2M, PORCN, PPDPF, PPP1R14A, PPP1R18, PPP1R26, PPP1R35, PPP1R37, PPP1R3C, PPP1R3E, PPP1R3F, PRADC1, PRAG1,
PREB, PREX1, PRKCA, PRKG2, PRNP, PRPF4, PRPS1, PRPS2, PRR11, PRR16, PRRX2, PRSS23, PSMC3IP, PTGER2, PTGES, PTGIS, PTGR1, PTGS2, PTPN14, PTS, PTTG1IP, PTX3, PURA, PUSL1, PYCARD,
PYCR3, RAB11FIP3, RAB11FIP5, RAB36, RAB3A, RAB3IL1, RAB40A, RAB40AL, RAB40B, RAB42, RAB8A, RAB8B, RABGEF1, RANBP3, RARG, RASA4, RASA4B, RASAL2, RASD1, RASD2, RASL11B, RASSF2, RAVER1, RBL1, RBPJ,
RCC1L, REEP4, RETREG2, REXO5, RFK, RGCC, RGS4, RHOBTB2, RHOG, RHOU, RIPK4, RIPOR1, RIPOR2, RNASE4, RNASEH2A, RND3, RNF4, RNF6, ROR1, RPL39L, RPS6KA4, RPTOR, RRP7A, RRP7BP, RSAD1,
RSPO3, RTN3, RTN4, S100A4, S1PR2, S1PR3, SAC3D1, SACK1G, SACK1H, SALL1, SAMD1, SAMD11, SAMD4B, SANBR, SAPCD2, SBSN, SCAF1, SCAMP4, SCARA3, SCARF2, SCIN, SCUBE3, SCYL1, SDC3, SDC4,
SEC22C, SECTM1, SELENOF, SELENON, SELENOW, SEMA3D, SEMA5A, SEPHS1, SEPTIN8, SERINC3, SERPINE1, SFRP1, SGCG, SGSH, SH2B3, SH3BP5, SH3BP5L, SH3PXD2B, SHARPIN, SHISA4, SHISAL1, SHOC2, SIGMAR1, SIRPA, SIRT2,
SKP2, SLC10A3, SLC17A9, SLC1A1, SLC2A6, SLC35E2A, SLC35E2B, SLC35F6, SLC36A1, SLC39A1, SLC43A3, SLC52A1, SLC52A2, SLC66A2, SLC66A3, SLC6A17, SLC7A8, SLC9A8, SLC9B2, SLC9D1, SLCO2A1, SLFN11, SLFN13, SLX1A, SLX1B,
SLX4, SMAD3, SMAD6, SMAD9, SMIM29, SMIM3, SMOC1, SMTN, SNAI1, SNAP25, SNAPC2, SNED1, SNN, SNPH, SNTA1, SNX8, SOCS2, SOD3, SPAG5, SPATA13, SPECC1L, SPHKAP, SPOCD1, SPON2, SPRN,
SPSB2, SRC, SRP9, SRPRA, SSRP1, ST3GAL4, STAT5A, STC1, STEAP2, STIMATE, STK32B, STMN2, STUB1, STX16, SULF1, SUMF2, SUMO3, SUOX, SURF4, SUV39H1, SYNC, SYNE2, SYNE3, SYNJ2, SYTL3,
TADA3, TAF9B, TAFA5, TAGLN, TANGO2, TBC1D5, TBX18, TBX2, TBX5, TCF12, TCF7, TCTA, TEX36, TGOLN2, THBD, THEM6, THOP1, THSD4, TIMCC, TIMP3, TJP2, TK1, TLCD1, TLCD2, TLE1,
TLE5, TLN2, TMCO1, TMCO4, TMEFF1, TMEM109, TMEM132B, TMEM147, TMEM14B, TMEM14C, TMEM14DP, TMEM14EP, TMEM158, TMEM171, TMEM200B, TMEM219, TMEM254, TMEM263, TMEM35A, TMTC1, TNFAIP3, TNFRSF1B, TOMM34, TOMM7, TONSL,
TOR3A, TOR4A, TP53I13, TPM3, TPM4, TRAIP, TRAK1, TRANK1, TRIM14, TRIM25, TRIM34, TRIOBP, TRMT61A, TRNP1, TRPM4, TSC2, TSHZ1, TSR3, TTLL12, TTPAL, TUB, TUBB2A, TUBB2B, TUBB3, TUBG1,
TUSC1, TWIST2, TXNRD3, TYMS, TYRO3, UBE2L6, UBR7, UBXN6, UCK1, ULBP1, ULBP2, ULBP3, UNG, URGCP, UST, VASH1, VAT1, VAV2, VPS4A, VSTM4, WDR24, WDR45B, WDR76, WIZ, WNT16,
XYLT1, XYLT2, YIPF3, ZBTB4, ZBTB9, ZCCHC17, ZDHHC12, ZDHHC8, ZFP30, ZFYVE19, ZIC1, ZMIZ1, ZNF117, ZNF185, ZNF324, ZNF324B, ZNF395, ZNF397, ZNF445, ZNF490, ZNF512, ZNF521, ZNF536, ZNF551, ZNF575,
ZNF595, ZNF672, ZNF703, ZNF708, ZNF716, ZNF718, ZNF726, ZNF728, ZNF732, ZNF90, ZSCAN25, ZYX
